# contractures, pterygia, and spondylocarpotarsal fusion syndrome 1A

Organism: Danio rerio
Source: Alliance of Genome Resources disease annotations
Evidence codes: IEA electronic annotation

A contractures, pterygia, and spondylocarpotarsal fusion syndrome that is characterized by contractures of proximal and distal joints, pterygia involving the neck, axillae, elbows, and/or knees, as well as variable vertebral, carpal, and tarsal fusions and short stature and that has material_basis_in heterozygous mutation in the MYH3 gene on chromosome 17p13.

Associated genes (1):
- myhz1.2 (myosin, heavy polypeptide 1.2, skeletal muscle): implicated via orthology, IEA based on MYH3 (Hsa)

Identifier: DOID:0081321
Synonyms: autosomal dominant multiple pterygium syndrome; contractures, pterygia, and variable skeletal fusions syndrome 1A; CPSFS1A; CPSKF1A
Parent terms: is a autosomal dominant disease; is a contractures, pterygia, and spondylocarpotarsal fusion syndrome
